# RAD51B

Organism: Homo sapiens
Source: miEAA, miRTarBase mature

microRNAs (21):
- hsa-miR-1273h-5p
- hsa-miR-149-3p
- hsa-miR-2053
- hsa-miR-30b-3p
- hsa-miR-3689a-3p
- hsa-miR-3689b-3p
- hsa-miR-3689c
- hsa-miR-4496
- hsa-miR-4506
- hsa-miR-4668-5p
- hsa-miR-4728-5p
- hsa-miR-484
- hsa-miR-569
- hsa-miR-6779-5p
- hsa-miR-6780a-5p
- hsa-miR-6785-5p
- hsa-miR-6799-5p
- hsa-miR-6871-5p
- hsa-miR-6883-5p
- hsa-miR-7106-5p
- hsa-miR-766-5p
